# positive regulation by virus of viral protein levels in host cell

Organism: Gallus gallus
Source: Gene Ontology annotations
Aspect: biological process
Evidence codes: IEA electronic annotation

Any process where the infecting virus increases the levels of viral proteins in a cell.

Genes annotated directly: involved in, IEA (4):
- DDB1 (damage specific DNA binding protein 1)
- HACD3 (3-hydroxyacyl-CoA dehydratase 3)
- STAU1 (staufen double-stranded RNA binding protein 1)
- TBC1D20 (TBC1 domain family member 20)

Identifier: GO:0046726
Synonyms: positive regulation of viral protein levels; up regulation of viral protein levels in host cell; up-regulation of viral protein levels in host cell; upregulation of viral protein levels in host cell
Parent terms: is a regulation by virus of viral protein levels in host cell; is a positive regulation of viral process
